dental plaque
Homo sapiens, Harmonizome dataset TISSUES Text-mining Tissue Protein Expression Evidence Scores

A soft, thin film of food debris, mucin, and dead epithelial cells deposited on the teeth, providing the medium for the growth of various bacteria. The main inorganic components are calcium and phosphorus, with small amounts of magnesium, potassium, and sodium; the organic matrix consists of polysaccharides, proteins, carbohydrates, lipids, and other components. Plaque plays an important etiologic role in the development of dental caries and periodontal and gingival diseases and provides the base for the development of materia alba; calcified plaque forms dental calculus. (BRENDA Tissue and Enzyme Source Ontology, BTO_0000338)

Set type: tissue
Association: protein-tissue associations from automated text-mining of biomedical literature
Measurement: association by text-mining

Genes (105):
- SMARCA4 (SWI/SNF related BAF chromatin remodeling complex subunit ATPase 4)
- SMARCA2 (SWI/SNF related BAF chromatin remodeling complex subunit ATPase 2)
- SERPINF2 (serpin family F member 2)
- GPI (glucose-6-phosphate isomerase)
- AMY1C (amylase alpha 1C)
- AMY1B (amylase alpha 1B)
- AMY1A (amylase alpha 1A)
- LPO (lactoperoxidase)
- CD79A (CD79a molecule)
- PTPN13 (protein tyrosine phosphatase non-receptor type 13)
- LYZ (lysozyme)
- CNOT8 (CCR4-NOT transcription complex subunit 8)
- NDUFA5 (NADH:ubiquinone oxidoreductase subunit A5)
- KLK11 (kallikrein related peptidase 11)
- LTF (lactotransferrin)
- CSN1S1 (casein alpha s1)
- ADSL (adenylosuccinate lyase)
- MMP8 (matrix metallopeptidase 8)
- MYBL1 (MYB proto-oncogene like 1)
- MUC5B (mucin 5B, oligomeric mucus/gel-forming)
- CAT (catalase)
- OPRPN (opiorphin prepropeptide)
- CA6 (carbonic anhydrase 6)
- STATH (statherin)
- DLL1 (delta like canonical Notch ligand 1)
- ALB (albumin)
- SNRPD2 (small nuclear ribonucleoprotein D2 polypeptide)
- IL1B (interleukin 1 beta)
- MCM8 (minichromosome maintenance 8 homologous recombination repair factor)
- NT5M (5',3'-nucleotidase, mitochondrial)
- CTSC (cathepsin C)
- SERP1 (stress associated endoplasmic reticulum protein 1)
- ZBTB48 (zinc finger and BTB domain containing 48)
- HSPD1 (heat shock protein family D (Hsp60) member 1)
- GALP (galanin like peptide)
- DMBT1 (deleted in malignant brain tumors 1)
- MMP9 (matrix metallopeptidase 9)
- FN1 (fibronectin 1)
- CLPB (ClpB family mitochondrial disaggregase)
- TSPO (translocator protein)
- UPK1A (uroplakin 1A)
- FMO3 (flavin containing dimethylaniline monoxygenase 3)
- GANAB (glucosidase II alpha subunit)
- LAP3 (leucine aminopeptidase 3)
- PIK3CG (phosphatidylinositol-4,5-bisphosphate 3-kinase catalytic subunit gamma)
- ALPG (alkaline phosphatase, germ cell)
- ALPL (alkaline phosphatase, biomineralization associated)
- ALPP (alkaline phosphatase, placental)
- CTRL (chymotrypsin like)
- DNPH1 (2'-deoxynucleoside 5'-phosphate N-hydrolase 1)
- CST4 (cystatin S)
- PDHA1 (pyruvate dehydrogenase E1 subunit alpha 1)
- CXCL8 (C-X-C motif chemokine ligand 8)
- CTSG (cathepsin G)
- DEDD (death effector domain containing)
- SNRPD1 (small nuclear ribonucleoprotein D1 polypeptide)
- CRP (C-reactive protein)
- ACP3 (acid phosphatase 3)
- GSAP (gamma-secretase activating protein)
- CAMP (cathelicidin antimicrobial peptide)
- GZMK (granzyme K)
- ARHGEF16 (Rho guanine nucleotide exchange factor 16)
- PLG (plasminogen)
- IGHV3-30 (immunoglobulin heavy variable 3-30)
- HSPB7 (heat shock protein family B (small) member 7)
- MRPL58 (mitochondrial ribosomal protein L58)
- TNF (tumor necrosis factor)
- MUL1 (mitochondrial E3 ubiquitin protein ligase 1)
- ATP6AP1 (ATPase H+ transporting accessory protein 1)
- SLC25A3 (solute carrier family 25 member 3)
- MAGEC1 (MAGE family member C1)
- LSR (lipolysis stimulated lipoprotein receptor)
- LOX (lysyl oxidase)
- OCM2 (oncomodulin 2)
- OCM (oncomodulin)
- HAND2 (heart and neural crest derivatives expressed 2)
- HVCN1 (hydrogen voltage gated channel 1)
- PGK1 (phosphoglycerate kinase 1)
- DCSTAMP (dendrocyte expressed seven transmembrane protein)
- ALYREF (Aly/REF export factor)
- ZNF77 (zinc finger protein 77)
- HM13 (histocompatibility minor 13)
- SOD2 (superoxide dismutase 2)
- OR10A4 (olfactory receptor family 10 subfamily A member 4)
- ATP6V0A2 (ATPase H+ transporting V0 subunit a2)
- GALK1 (galactokinase 1)
- DPP4 (dipeptidyl peptidase 4)
- PGAM2 (phosphoglycerate mutase 2)
- DNAH8 (dynein axonemal heavy chain 8)
- RRM2 (ribonucleotide reductase regulatory subunit M2)
- NAGA (alpha-N-acetylgalactosaminidase)
- XPNPEP1 (X-prolyl aminopeptidase 1)
- PGAM1 (phosphoglycerate mutase 1)
- NOVA2 (NOVA alternative splicing regulator 2)
- BPGM (bisphosphoglycerate mutase)
- SDF4 (stromal cell derived factor 4)
- UGP2 (UDP-glucose pyrophosphorylase 2)
- MMP2 (matrix metallopeptidase 2)
- S100A9 (S100 calcium binding protein A9)
- PTGS2 (prostaglandin-endoperoxide synthase 2)
- IL12B (interleukin 12B)
- ICAM1 (intercellular adhesion molecule 1)
- GAPDH (glyceraldehyde-3-phosphate dehydrogenase)
- PLAT (plasminogen activator, tissue type)
- FICD (FIC domain protein adenylyltransferase)
